# abnormal macrophage physiology

Organism: Mus musculus (genes given as human orthologs)
Source: Harmonizome dataset MPO Gene-Phenotype Associations
Set type: phenotype
Association: gene-phenotype associations from phenotyping studies of knockout mice
Measurement: association by various assays depending on phenotype

any functional anomaly of the large mononuclear phagocytes which differentiate from monocytes, are typically resident in a particular tissue, and capable of phagocytosing a variety of extracellular particulate material, including immune complexes, microorganisms, and dead cells (Mammalian Phenotype Ontology, MP_0002451)

Genes (321):
STAT6, NFKB1, ITGA4, NPY1R, CLEC7A, SQSTM1, APBA3, PRF1, FOSL2, GRN, IRS1, CLCN7, TNFRSF1A, CD68, TAX1BP1, SIRPA, TLR5, PON2, TOB2, CLEC6A, CD81, SLC4A2, SCARF1, LTA, CSPG4,
WDR1, CIITA, LIMD1, TLR2, MAPKAPK2, ADGRE1, IFNAR2, CSF1, IL12B, SIGLEC9, RASA4, CD14, P2RX4, GPR55, TCIRG1, NLRX1, CLCN3, CD93, LCP1, GALC, SOCS1, WAS, TIA1, MCAM, MDK,
TLR9, SLAMF8, IFNG, FGFR3, TLR1, VDR, SELP, MST1, JMJD6, CNN2, CCN3, FCGR2A, FARP2, PTGS2, FBLIM1, ATG16L1, HNRNPD, MARCKSL1, PLA2G5, PGLYRP2, CX3CR1, RELB, RC3H2, LGALS3, GNPTAB,
ESR1, CTSV, IFNB1, IL13, CLCN2, CCL3L3, CNR2, LTB4R, MFGE8, LRRK1, AHR, GPR65, TGFB2, FOS, NOD2, PLAU, TIRAP, STING1, IL4R, CAPG, NFE2L2, UBE2N, AIM2, FASLG, PARP1,
LEP, SH3BP2, EIF2AK4, PRKCE, CCR2, LGMN, IL13RA2, TRAF3IP2, CLEC4E, RAG2, TNF, UNC13D, P2RY6, NOD1, IL23A, NFIL3, SPIC, ITGAD, UNC93B1, NLRP1, MEFV, FLT1, MUC5B, CD44, FES,
TANK, IRAK4, ABCA1, MAN2C1, B3GNT2, IRAK2, THRA, CCL13, CARD9, TLR6, MYO9B, REL, ERO1A, MEPE, S100A4, IRF1, MMP7, CLEC4F, CYBB, NEIL3, BAG4, MAVS, GPR68, RIPK2, ARHGEF2,
CNMD, NOS3, PTGER4, MCOLN1, PTX3, CXCR3, NBR1, MSR1, SFTPD, NCKAP1L, NFKBIA, ATM, FCER2, MST1R, ACP5, GPR132, PTGES, SELENOK, ROCK1, LY96, CDKN1A, INPP5D, PIK3CG, WWOX, PHEX,
HPS1, PTGER2, PELI3, AKR1A1, BCL3, PPT1, FADS2, MLKL, CMKLR1, ANPEP, FPR2, COL1A1, CCBE1, HSPB1, ANGPTL2, TYK2, STAT3, DUSP2, PTPN6, TYROBP, UCP2, NINJ1, PCTP, PSAP, IER3,
IL18, FLT3, MYD88, TGM2, SOCS2, ITGAM, RAP1A, NUP98, CAV1, LITAF, GLB1, MMP12, CEBPB, STAT1, SUCO, HLA-DQA1, CNPY3, NCEH1, EGR1, SLAMF1, CD200, FAS, BTK, CCR5, PTK2B,
MMP28, SLC40A1, TIPE2, ADRB2, HVCN1, PTPRC, SERTAD2, GSN, RFX5, PYCARD, PLA2G4A, FCGR1A, LYN, IL1B, B4GALT1, SPP1, DUSP4, PLAT, TLR3, PLEC, CLIC4, CD36, TNFRSF11B, ANXA1, THRB,
NLRC4, CASP3, CCR1, FCER1G, CASP4, SIGLEC1, CRY2, ARG1, IL6ST, IRAK3, F3, NOS2, NLRP3, PLA2G15, TLR7, TRPM2, PTN, ADCYAP1, DDIT3, NPC1, FYN, NCF1, HIVEP3, LIF, HCST,
CGAS, P2RX7, IFNAR1, HLA-G, PLG, DOCK3, TRPV2, SLC7A11, MARCO, TIMD4, MPZ, MMP14, CORO1A, CAMK2G, IL31RA, TNIP2, ADORA2B, CSF2, ABCG1, DCSTAMP, BIRC3, PLAUR, CTNNB1, VPS54, HCK,
PGAP3, SLC29A3, TBK1, SLPI, IDUA, TICAM1, TRAF6, SARM1, ZFP36, RORA, MRC1, MITF, GBP3, PTPRE, SGMS2, CTSK, ITGB3, TLR4, CCR6, IL6, SBNO2

Link: http://www.informatics.jax.org/searches/Phat.cgi?id=MP:0002451
